TAOK3
Homo sapiens, miEAA, miRTarBase mature

microRNAs (16):
hsa-miR-1250-3p, hsa-miR-129-5p, hsa-miR-1468-3p, hsa-miR-153-5p, hsa-miR-193b-3p, hsa-miR-335-3p, hsa-miR-4652-3p, hsa-miR-4743-3p, hsa-miR-548aj-5p, hsa-miR-548ao-5p, hsa-miR-548aw, hsa-miR-548ax, hsa-miR-548f-5p, hsa-miR-548g-5p, hsa-miR-548x-5p, hsa-miR-6780a-3p
